Organism: Rattus norvegicus
Source: miEAA, miRWalk GO mature

microRNAs (1):
rno-miR-132-3p

microRNA set: GO0017146 n methyl d aspartate selective glutamate receptor complex
